Breast_Chen09_37genes
Homo sapiens, GeneSigDB

Tableÿ2ÿA subset of malignancy-risk genes associated with DNA replication  mitosis  and cancer risk

Tissue: Breast
Study organism: Human
Platform: affy_U133Plus2
Source paper: PMID 19266279, Table21

Genes (30):
CCNE2, CCNB1, H2AZ1, RACGAP1, PCLAF, CKAP2, TTK, TK1, CDK1, BIRC5, ANLN, BUB1B, DLGAP5, CDKN3, MCM2, CCNB2, CENPF, CEP55, CENPA, ZWINT, BUB1, NEK2, MELK, KIF23, EZH2,
NME1-NME2, RRM2, NUSAP1, TOP2A, SQLE
